Organism: Danio rerio
Source: Alliance of Genome Resources curated wild-type expression (part 1 of 4)
Aspect: zebrafish anatomy
Further genes annotated only to more specific terms: 888

Genes expressed here (1224):
- aars1: (Larval:Protruding-mouth, RNA in situ) PMID:34872004; (Hatching:Long-pec, RNA in situ) PMID:34872004; 2 more
- abat: (Adult, RT-PCR) PMID:27453477; (Pharyngula:High-pec, RNA in situ); 1 more
- abca1a: (Pharyngula:Prim-5, RNA in situ); (Pharyngula:Prim-15, RNA in situ); 3 more
- abca5: (Segmentation:26+ somites, RNA in situ); (Pharyngula:Prim-25, RNA in situ); 3 more
- abcc8: (Pharyngula:High-pec, RNA in situ) PMID:16317080
- abhd3: (Segmentation:26+ somites, RNA in situ); (Pharyngula:High-pec, RNA in situ); 5 more
- ackr3b: (Pharyngula:Prim-5, RNA in situ); (Pharyngula:Prim-25, RNA in situ); 7 more
- acsbg2: (Segmentation:26+ somites, RNA in situ); (Pharyngula:Prim-5, RNA in situ); 6 more
- actn2b: (Larval:Day 4, immunohistochemistry) PMID:22253474
- adamts18: (Segmentation:14-19 somites, RNA in situ)
- adarb1a: (Pharyngula:Prim-5, RNA in situ) PMID:24818983; (Pharyngula:Prim-25, RNA in situ) PMID:24818983; 1 more
- adcyap1a: (Pharyngula:Prim-5, RNA in situ) PMID:12483690; (Adult, RT-PCR) PMID:31031705
- adcyap1b (adenylate cyclase activating polypeptide 1b): (Pharyngula:Prim-15, RNA in situ); (Segmentation:20-25 somites, RNA in situ); 11 more
- adcyap1r1a: (Adult, RT-PCR) PMID:31031705; (Hatching:Long-pec, RNA in situ) PMID:20526695; 1 more
- adcyap1r1b: (Hatching:Long-pec, RNA in situ) PMID:20526695; (Pharyngula:Prim-5, RNA in situ) PMID:20526695; 1 more
- adgrl3.1: (Larval:Day 6, RNA in situ) PMID:22508465
- adgrl3.2: (Larval:Day 6, RNA in situ) PMID:22508465; (Hatching:Long-pec, RNA in situ) PMID:22508465; 1 more
- adgrv1: (Pharyngula:Prim-25, RNA in situ); (Pharyngula:Prim-15, RNA in situ); 4 more
- adh5: (Hatching:Long-pec, RNA in situ) PMID:12622732
- adka: (Pharyngula:Prim-5, RNA in situ); (Pharyngula:High-pec, RNA in situ); 5 more
- afap1l2: (Hatching:Long-pec, RNA in situ) PMID:30521666
- agbl5: (Segmentation:20-25 somites, RNA in situ); (Pharyngula:Prim-5, RNA in situ); 1 more
- agfg2: (Pharyngula:High-pec, RNA in situ); (Hatching:Long-pec, RNA in situ)
- agrn (agrin): (Pharyngula:Prim-25, RNA in situ); (Hatching:Long-pec, RNA in situ); 6 more
- ahcy: (Pharyngula:Prim-25, RNA in situ); (Pharyngula:Prim-15, RNA in situ)
- ahcyl1 (adenosylhomocysteinase like 1): (Pharyngula:Prim-15, RNA in situ); (Segmentation:26+ somites, RNA in situ); 5 more
- ahi1: (Larval:Day 4, RNA in situ) PMID:18785627; (Larval:Day 5, RNA in situ) PMID:18785627; 2 more
- aimp1a: (Larval:Protruding-mouth, RNA in situ) PMID:34872004; (Larval:Day 4, RNA in situ) PMID:34872004; 2 more
- aimp2: (Larval:Day 4, RNA in situ) PMID:34872004; (Larval:Protruding-mouth, RNA in situ) PMID:34872004; 2 more
- ak4 (adenylate kinase 4): (Segmentation:20-25 somites, RNA in situ); (Pharyngula:Prim-5, RNA in situ); 1 more
- ak5l: (Pharyngula:High-pec, RNA in situ); (Pharyngula:Prim-25, RNA in situ); 2 more
- alcama: (Pharyngula:Prim-15, RNA in situ); (Pharyngula:Prim-25, RNA in situ)
- alcamb: (Pharyngula:Prim-5, RNA in situ); (Hatching:Long-pec, RNA in situ) PMID:19107846
- aldh2.2: (Pharyngula:Prim-25, RNA in situ); (Hatching:Long-pec, RNA in situ); 2 more
- aldocb: (Hatching:Long-pec, RNA in situ); (Segmentation:20-25 somites, RNA in situ); 5 more
- alpl (alkaline phosphatase, biomineralization associated): (Adult, RNA in situ) PMID:32770041; (Hatching:Long-pec, RNA in situ) PMID:32770041
- alx4b: (Segmentation:14-19 somites, RNA in situ)
- amigo1: (Pharyngula:Prim-5, RNA in situ); (Segmentation:20-25 somites, RNA in situ); 2 more
- amotl2a: (Pharyngula:High-pec, RNA in situ); (Hatching:Long-pec, RNA in situ); 3 more
- anos1a: (Pharyngula:Prim-5, RNA in situ); (Segmentation:26+ somites, RNA in situ); 4 more
- anp32b: (Hatching:Long-pec, RNA in situ); (Pharyngula:High-pec, RNA in situ); 2 more
- aopep: (Pharyngula:Prim-15, RNA in situ); (Segmentation:26+ somites, RNA in situ); 5 more
- apc: (Pharyngula:High-pec, RNA in situ); (Pharyngula:Prim-5, RNA in situ); 5 more
- aplp1: (Pharyngula:Prim-5, RNA in situ) PMID:34958801
- aplp2: (Pharyngula:Prim-5, RNA in situ) PMID:34958801
- appa: (Pharyngula:Prim-5, RNA in situ) PMID:11862463
- appb (amyloid beta precursor protein b): (Pharyngula:Prim-5, RNA in situ) PMID:11862463; (Pharyngula:Prim-5, RNA in situ) PMID:34958801
- aqp10a: (Pharyngula:Prim-5, RNA in situ) PMID:30951885
- aqp10b (aquaporin 10b): (Pharyngula:Prim-5, RNA in situ) PMID:30951885
- aqp11: (Pharyngula:Prim-5, RNA in situ) PMID:30951885
- aqp7: (Pharyngula:Prim-5, RNA in situ) PMID:30951885
- arhgap29b: (Segmentation:14-19 somites, RNA in situ); (Segmentation:26+ somites, RNA in situ); 2 more
- arhgef2a: (Pharyngula:High-pec, RNA in situ); (Pharyngula:Prim-15, RNA in situ); 2 more
- arl3l2: (Pharyngula:Prim-25, RNA in situ); (Pharyngula:Prim-15, RNA in situ)
- arnt2: (Pharyngula:Prim-25, RNA in situ) PMID:19234064
- arxa: (Segmentation:26+ somites, RNA in situ); (Pharyngula:Prim-25, RNA in situ); 8 more
- ascl1a: (Pharyngula:High-pec, RNA in situ) PMID:21565180; (Pharyngula:High-pec, RNA in situ); 14 more
- ascl1b: (Segmentation:26+ somites, RNA in situ); (Pharyngula:Prim-5, RNA in situ); 5 more
- ass1: (Pharyngula:Prim-5, RNA in situ) PMID:38113552; (Larval:Protruding-mouth, RNA in situ) PMID:38113552
- atp1a1b: (Segmentation:20-25 somites, RNA in situ); (Pharyngula:Prim-25, RNA in situ); 3 more
- atp1a3a: (Segmentation:26+ somites, RNA in situ); (Pharyngula:Prim-15, RNA in situ); 5 more
- atp1a3al: (Segmentation:26+ somites, RNA in situ); (Segmentation:14-19 somites, RNA in situ); 4 more
- atp1a3b: (Hatching:Long-pec, RNA in situ); (Pharyngula:High-pec, RNA in situ); 5 more
- atp1b2a: (Segmentation:14-19 somites, RNA in situ); (Pharyngula:Prim-5, RNA in situ); 6 more
- atp1b3a: (Segmentation:14-19 somites, RNA in situ); (Segmentation:14-19 somites, RNA in situ) PMID:8951667; 6 more
- atp1b3b (ATPase Na+/K+ transporting subunit beta 3b): (Segmentation:26+ somites, RNA in situ); (Pharyngula:Prim-25, RNA in situ); 3 more
- atp2b1a (ATPase plasma membrane Ca2+ transporting 1a): (Pharyngula:Prim-5, RNA in situ); (Pharyngula:Prim-15, RNA in situ); 5 more
- atp6v0cb: (Pharyngula:Prim-5, RNA in situ); (Pharyngula:Prim-25, RNA in situ); 1 more
- atp6v1b2a: (Pharyngula:Prim-5, RNA in situ); (Pharyngula:Prim-15, RNA in situ); 4 more
- atp6v1f: (Segmentation:26+ somites, RNA in situ); (Segmentation:20-25 somites, RNA in situ); 1 more
- auts2a: (Segmentation:10-13 somites, RNA in situ) PMID:28626003; (Segmentation:14-19 somites, RNA in situ) PMID:28626003
- auts2b: (Pharyngula:Prim-5, RNA in situ) PMID:28626003; (Segmentation:10-13 somites, RNA in situ) PMID:28626003; 1 more
- axin2: (Pharyngula:Prim-5, RNA in situ) PMID:22475147; (Larval:Day 4, RNA in situ) PMID:26116173
- baiap2l1a (BAR/IMD domain containing adaptor protein 2 like 1a): (Pharyngula:High-pec, RNA in situ); (Hatching:Long-pec, RNA in situ)
- barhl1a: (Pharyngula:Prim-25, RNA in situ) PMID:22103894
- barhl1b: (Segmentation:10-13 somites, RNA in situ) PMID:16448861
- barhl2 (BarH like homeobox 2): (Segmentation:20-25 somites, RNA in situ); (Pharyngula:Prim-25, RNA in situ); 11 more
- bbs5: (Pharyngula:Prim-25, RNA in situ); (Pharyngula:Prim-15, RNA in situ)
- bcam: (Segmentation:20-25 somites, RNA in situ); (Pharyngula:Prim-25, RNA in situ); 6 more
- bcl11bb: (Pharyngula:Prim-5, RNA in situ); (Segmentation:26+ somites, RNA in situ); 3 more
- bcl2a: (Pharyngula:Prim-5, RNA in situ) PMID:22537491
- bcl2l1: (Segmentation:26+ somites, RNA in situ); (Pharyngula:High-pec, RNA in situ); 8 more
- bcl2l10: (Pharyngula:Prim-5, RNA in situ); (Segmentation:20-25 somites, RNA in situ); 2 more
- bdnf: (Hatching:Long-pec, RNA in situ); (Pharyngula:Prim-25, RNA in situ)
- bgnb: (Pharyngula:Prim-25, RNA in situ); (Hatching:Long-pec, RNA in situ); 2 more
- bhlhe22 (basic helix-loop-helix family, member e22): (Pharyngula:High-pec, RNA in situ); (Pharyngula:Prim-25, RNA in situ); 4 more
- bhlhe23: (Segmentation:26+ somites, RNA in situ); (Segmentation:14-19 somites, RNA in situ); 6 more
- bhlhe40: (Adult, RNA in situ) PMID:16678499
- bmp1a: (Segmentation:14-19 somites, RNA in situ) PMID:16824737; (Pharyngula:Prim-5, RNA in situ) PMID:16824737
- bmp2a: (Pharyngula:Prim-15, RNA in situ); (Segmentation:26+ somites, RNA in situ); 3 more
- bmper: (Pharyngula:Prim-5, RNA in situ) PMID:16439480
- bnc2: (Larval:Days 21-29, RNA in situ) PMID:19956727
- boc (BOC cell adhesion associated, oncogene regulated): (Pharyngula:Prim-15, RNA in situ) PMID:21115611
- borcs8: (Hatching:Long-pec, RNA in situ) PMID:20652955; (Larval:Protruding-mouth, RNA in situ) PMID:20652955
- brd2a: (Pharyngula:High-pec, RNA in situ) PMID:18402692
- bsk146: (Larval:Protruding-mouth, RNA in situ) PMID:16403448
- bsx: (Segmentation:20-25 somites, RNA in situ) PMID:29945867; (Segmentation:10-13 somites, RNA in situ) PMID:29945867
- btbd6b: (Segmentation:26+ somites, RNA in situ); (Pharyngula:Prim-5, RNA in situ); 2 more
- btg1: (Segmentation:14-19 somites, RNA in situ); (Pharyngula:Prim-5, RNA in situ); 2 more
- btg2: (Segmentation:26+ somites, RNA in situ); (Pharyngula:Prim-5, RNA in situ); 2 more
- ca16b: (Segmentation:20-25 somites, RNA in situ)
- ca9: (Segmentation:14-19 somites, RNA in situ)
- cabin1: (Larval:Protruding-mouth, RNA in situ) PMID:20652955; (Hatching:Long-pec, RNA in situ) PMID:20652955; 1 more
- cacna1ha (calcium voltage-gated channel subunit alpha1 Ha): (Pharyngula:Prim-15, RNA in situ); (Segmentation:20-25 somites, RNA in situ); 4 more
- cacnb1: (Pharyngula:Prim-25, RNA in situ); (Segmentation:20-25 somites, RNA in situ); 5 more
- cacnb4a: (Pharyngula:Prim-15, RNA in situ) PMID:18682574
- cacnb4b: (Pharyngula:Prim-15, RNA in situ) PMID:18682574
- cadm1b: (Pharyngula:Prim-25, RNA in situ); (Segmentation:26+ somites, RNA in situ); 5 more
- cadm2a (cell adhesion molecule 2a): (Larval:Day 5, immunohistochemistry) PMID:21456004
- cadm4: (Pharyngula:Prim-15, RNA in situ); (Pharyngula:Prim-5, RNA in situ); 5 more
- cadps2: (Pharyngula:Prim-25, RNA in situ); (Hatching:Long-pec, RNA in situ); 2 more
- calb2b: (Larval:Protruding-mouth, immunohistochemistry) PMID:17394162
- calm1a: (Segmentation:14-19 somites, RNA in situ); (Pharyngula:Prim-25, RNA in situ); 4 more
- calm1b: (Segmentation:20-25 somites, RNA in situ); (Pharyngula:Prim-25, RNA in situ); 3 more
- calm2a: (Pharyngula:Prim-15, RNA in situ); (Pharyngula:Prim-5, RNA in situ); 3 more
- camk1gb: (Pharyngula:High-pec, RNA in situ); (Larval:Day 5, RNA in situ); 3 more
- camk2d2 (calcium/calmodulin dependent protein kinase II delta 2): (Segmentation:26+ somites, RNA in situ); (Pharyngula:Prim-5, RNA in situ); 3 more
- camk2n2a: (Pharyngula:Prim-5, RNA in situ) PMID:20925123; (Pharyngula:Prim-25, RNA in situ) PMID:20925123; 1 more
- camk2n2b: (Pharyngula:Prim-25, RNA in situ) PMID:20925123
- camkvb: (Pharyngula:High-pec, RNA in situ); (Pharyngula:Prim-15, RNA in situ); 3 more
- capn5a: (Segmentation:14-19 somites, RNA in situ) PMID:30029251
- capn5b: (Segmentation:14-19 somites, RNA in situ) PMID:30029251
- carmil2: (Pharyngula:Prim-15, RNA in situ) PMID:26426389; (Pharyngula:Prim-5, RNA in situ) PMID:26426389
- cars1: (Hatching:Long-pec, RNA in situ) PMID:34872004; (Pharyngula:Prim-5, RNA in situ) PMID:34872004
- cart1: (Larval:Protruding-mouth, RNA in situ) PMID:22700585
- cart2: (Pharyngula:Prim-15, RNA in situ) PMID:22700585
- casp20: (Larval:Day 4, RNA in situ) PMID:29791492; (Pharyngula:Prim-5, RNA in situ) PMID:29791492
- casp3a: (Hatching:Long-pec, RNA in situ) PMID:29791492; (Larval:Day 4, RNA in situ) PMID:29791492; 2 more
- casp8: (Larval:Day 4, RNA in situ) PMID:29791492; (Pharyngula:Prim-5, RT-PCR) PMID:29791492; 3 more
- casp9: (Larval:Day 4, RNA in situ) PMID:29791492; (Hatching:Long-pec, RNA in situ) PMID:29791492; 1 more
- ccdc24: (Pharyngula:High-pec, RNA in situ); (Hatching:Long-pec, RNA in situ)
- ccdc85cb: (Hatching:Long-pec, RNA in situ); (Pharyngula:High-pec, RNA in situ)
- ccnd1: (Hatching:Long-pec, RNA in situ); (Pharyngula:Prim-15, RNA in situ); 3 more
- ccnjl (cyclin J like): (Segmentation:20-25 somites, RNA in situ); (Pharyngula:Prim-25, RNA in situ); 4 more
- cd59a: (Adult, immunohistochemistry) PMID:23707788
- cd99l2: (Segmentation:26+ somites, RNA in situ); (Pharyngula:Prim-5, RNA in situ); 3 more
- cdc25b: (Segmentation:26+ somites, RNA in situ); (Pharyngula:Prim-5, RNA in situ); 2 more
- cdh1: (Pharyngula:Prim-15, RT-PCR) PMID:16774849
- cdh2: (Pharyngula:Prim-5, RNA in situ) PMID:16719917; (Pharyngula:Prim-25, RNA in situ) PMID:16719917
- cdh5: (Hatching:Long-pec, RNA in situ) PMID:15802528
- cdh6: (Pharyngula:Prim-5, RNA in situ) PMID:16258934; (Segmentation:14-19 somites, RNA in situ) PMID:16258934; 1 more
- cdh7a (cadherin 7a): (Pharyngula:Prim-5, RNA in situ) PMID:16774849; (Segmentation:14-19 somites, RNA in situ) PMID:16774849
- cdk5r1b: (Pharyngula:Prim-5, RNA in situ); (Segmentation:26+ somites, RNA in situ); 3 more
- cdkn1ca: (Pharyngula:Prim-25, RNA in situ); (Pharyngula:Prim-5, RNA in situ); 4 more
- cdon: (Pharyngula:Prim-15, RNA in situ); (Pharyngula:High-pec, RNA in situ); 5 more
- cdr2l: (Segmentation:20-25 somites, RNA in situ); (Segmentation:26+ somites, RNA in situ); 2 more
- cdx1b: (Segmentation:20-25 somites, RNA in situ) PMID:33197427; (Segmentation:20-25 somites, RNA in situ) PMID:18234726; 1 more
- celf2: (Pharyngula:Prim-15, RNA in situ); (Segmentation:14-19 somites, RNA in situ); 2 more
- celf5a: (Pharyngula:Prim-15, RNA in situ); (Pharyngula:Prim-5, RNA in situ); 3 more
- celsr1a: (Segmentation:26+ somites, RNA in situ) PMID:35213071; (Pharyngula:Prim-15, RNA in situ) PMID:35213071; 2 more
- celsr1b: (Pharyngula:Prim-5, RNA in situ) PMID:35213071; (Hatching:Long-pec, RNA in situ) PMID:35213071; 2 more
- celsr2: (Hatching:Long-pec, RNA in situ) PMID:35213071; (Pharyngula:Prim-5, RNA in situ) PMID:35213071; 2 more
- celsr3: (Segmentation:14-19 somites, RNA in situ) PMID:35213071
- cfdp1: (Larval:Day 4, RNA in situ) PMID:29107067; (Pharyngula:Prim-5, immunohistochemistry) PMID:29107067; 4 more
- cgnb: (Pharyngula:Prim-25, RNA in situ); (Pharyngula:Prim-15, RNA in situ); 1 more
- chfr (checkpoint with forkhead and ring finger domains, E3 ubiquitin protein ligase): (Segmentation:26+ somites, RNA in situ); (Segmentation:20-25 somites, RNA in situ); 3 more
- chga: (Larval:Days 7-13, RNA in situ) PMID:18586978
- chl1a: (Pharyngula:Prim-5, RNA in situ) PMID:32902807
- chodl: (Pharyngula:Prim-5, RNA in situ); (Segmentation:20-25 somites, RNA in situ); 5 more
- chrm2a: (Segmentation:20-25 somites, RNA in situ); (Pharyngula:Prim-25, RNA in situ); 3 more
- chrna6: (Larval:Protruding-mouth, RNA in situ) PMID:19301390; (Pharyngula:Prim-5, RNA in situ) PMID:19301390; 1 more
- cited4b (Cbp/p300 interacting transactivator with ED-rich tail 4b): (Pharyngula:Prim-5, RNA in situ); (Segmentation:20-25 somites, RNA in situ); 1 more
- ckbb: (Pharyngula:Prim-15, RNA in situ); (Segmentation:20-25 somites, RNA in situ); 3 more
- cldn5a (claudin 5a): (Segmentation:14-19 somites, RNA in situ)
- cldn8.1: (Segmentation:26+ somites, RNA in situ); (Segmentation:20-25 somites, RNA in situ); 3 more
- clic4: (Pharyngula:High-pec, RNA in situ); (Hatching:Long-pec, RNA in situ)
- clmpa: (Pharyngula:Prim-5, RNA in situ) PMID:26420894
- clstn1: (Segmentation:26+ somites, RNA in situ); (Pharyngula:Prim-25, RNA in situ); 4 more
- clstn2a: (Pharyngula:Prim-5, RNA in situ) PMID:25463516
- clu: (Hatching:Long-pec, RNA in situ) PMID:25434681
- clybl: (Segmentation:20-25 somites, RNA in situ); (Segmentation:26+ somites, RNA in situ); 6 more
- cnga2a: (Larval:Days 7-13, immunohistochemistry) PMID:19778592
- cnih2: (Segmentation:26+ somites, RNA in situ); (Pharyngula:Prim-15, RNA in situ); 3 more
- cnp: (Pharyngula:Prim-25, RNA in situ); (Pharyngula:Prim-15, RNA in situ); 3 more
- cnr1: (Hatching:Long-pec, RNA in situ) PMID:22700585; (Hatching:Pec-fin, RNA in situ) PMID:22700585; 1 more
- cntfr: (Hatching:Long-pec, RNA in situ); (Pharyngula:Prim-15, RNA in situ); 3 more
- cntn2 (contactin 2): (Pharyngula:Prim-25, RNA in situ) PMID:14660549
- col14a1a: (Segmentation:26+ somites, RNA in situ); (Segmentation:20-25 somites, RNA in situ); 1 more
- col15a1b: (Pharyngula:High-pec, RNA in situ); (Pharyngula:Prim-25, RNA in situ); 3 more
- col18a1a (collagen type XVIII alpha 1 chain a): (Pharyngula:Prim-25, RNA in situ); (Pharyngula:Prim-5, RNA in situ); 4 more
- col4a5: (Segmentation:26+ somites, RNA in situ); (Pharyngula:Prim-25, RNA in situ); 5 more
- comta: (Adult, RT-PCR) PMID:28844929
- comtb: (Adult, RT-PCR) PMID:28844929
- coro1b (coronin, actin binding protein, 1B): (Segmentation:20-25 somites, RNA in situ); (Pharyngula:Prim-25, RNA in situ); 3 more
- cpm: (Segmentation:14-19 somites, RNA in situ); (Pharyngula:Prim-5, RNA in situ); 2 more
- crabp1a: (Pharyngula:Prim-25, RNA in situ) PMID:16008556; (Hatching:Long-pec, RNA in situ) PMID:16008556
- crabp2a: (Pharyngula:Prim-5, RNA in situ) PMID:15661643; (Pharyngula:Prim-5, RNA in situ); 9 more
- crb2b: (Hatching:Long-pec, RNA in situ) PMID:16713951; (Pharyngula:Prim-5, RNA in situ) PMID:16713951
- crhb: (Larval:Protruding-mouth, RNA in situ) PMID:19234064
- crlf1a: (Hatching:Long-pec, RNA in situ); (Segmentation:26+ somites, RNA in situ); 3 more
- crmp1: (Hatching:Long-pec, RNA in situ) PMID:21628002; (Pharyngula:Prim-5, RNA in situ) PMID:15922676; 1 more
- cry1a: (Larval:Day 5, RNA in situ) PMID:25601102
- crybg1b: (Pharyngula:Prim-5, RNA in situ); (Segmentation:20-25 somites, RNA in situ); 6 more
- csdc2a: (Segmentation:20-25 somites, RNA in situ); (Pharyngula:Prim-15, RNA in situ); 4 more
- csnk1da: (Pharyngula:Prim-5, RNA in situ) PMID:18064361; (Segmentation:14-19 somites, RNA in situ) PMID:18064361
- csnk1db (casein kinase 1, delta b): (Segmentation:14-19 somites, RNA in situ) PMID:18064361; (Pharyngula:Prim-25, RNA in situ) PMID:18064361; 1 more
- csnk1e: (Pharyngula:Prim-5, RNA in situ) PMID:18064361
- csrnp1b (cysteine and serine rich nuclear protein 1b): (Segmentation:14-19 somites, RNA in situ) PMID:19544579
- ctbp2a: (Pharyngula:Prim-15, RNA in situ); (Pharyngula:Prim-25, RNA in situ)
- cxadr: (Pharyngula:Prim-15, RNA in situ); (Pharyngula:Prim-5, RNA in situ); 4 more
- cxcl12b: (Pharyngula:Prim-15, RNA in situ) PMID:28619821
- cxcl14: (Segmentation:14-19 somites, RNA in situ)
- cxcr4b: (Pharyngula:Prim-25, RNA in situ); (Segmentation:26+ somites, RNA in situ); 8 more
- cyp1b1: (Pharyngula:Prim-25, RNA in situ) PMID:18308702; (Pharyngula:Prim-5, RNA in situ) PMID:18308702
- cyp26b1: (Pharyngula:Prim-5, RNA in situ) PMID:15661642; (Hatching:Long-pec, RNA in situ) PMID:15661642; 2 more
- cyp26c1: (Segmentation:20-25 somites, RNA in situ) PMID:15979416; (Pharyngula:Prim-5, RNA in situ) PMID:15979416; 2 more
- cyp2p6 (cytochrome P450, family 2, subfamily P, polypeptide 6): (Adult, RNA in situ) PMID:17157820
- cyp4t8: (Pharyngula:Prim-25, RNA in situ); (Pharyngula:Prim-15, RNA in situ)
- dachc (dachshund c): (Pharyngula:Prim-5, RNA in situ) PMID:11850192
- dachd: (Segmentation:20-25 somites, RNA in situ); (Segmentation:26+ somites, RNA in situ); 5 more
- dag1: (Hatching:Long-pec, RNA in situ); (Pharyngula:High-pec, RNA in situ)
- dapl1b.1: (Pharyngula:Prim-5, RNA in situ); (Segmentation:20-25 somites, RNA in situ); 1 more
- dars1: (Hatching:Long-pec, RNA in situ) PMID:34872004; (Pharyngula:Prim-5, RNA in situ) PMID:34872004
- daw1: (Segmentation:20-25 somites, RNA in situ); (Segmentation:26+ somites, RNA in situ); 1 more
- dbx1a: (Pharyngula:Prim-5, RNA in situ) PMID:16452095; (Pharyngula:Prim-5, RNA in situ) PMID:15081375; 8 more
- dbx1b: (Pharyngula:Prim-5, RNA in situ); (Hatching:Long-pec, RNA in situ); 9 more
- dcc (DCC netrin 1 receptor): (Pharyngula:Prim-5, RNA in situ) PMID:19605629; (Pharyngula:Prim-15, RNA in situ) PMID:11677060; 1 more
- dclk2a: (Hatching:Long-pec, RNA in situ); (Segmentation:20-25 somites, RNA in situ); 3 more
- ddb2: (Pharyngula:Prim-15, RNA in situ); (Pharyngula:Prim-5, RNA in situ); 3 more
- ddc: (Hatching:Long-pec, RNA in situ) PMID:23940784; (Pharyngula:Prim-5, RNA in situ) PMID:19439422; 9 more
- ddx27: (Segmentation:26+ somites, RNA in situ); (Pharyngula:High-pec, RNA in situ); 3 more
- desi2: (Pharyngula:Prim-15, RNA in situ); (Pharyngula:Prim-25, RNA in situ)
- dipk2aa: (Pharyngula:Prim-5, RNA in situ); (Segmentation:20-25 somites, RNA in situ); 1 more
- diras1a: (Hatching:Long-pec, RNA in situ) PMID:26635085
- diras1b: (Hatching:Long-pec, RNA in situ) PMID:26635085; (Larval:Protruding-mouth, RNA in situ) PMID:26635085; 1 more
- disc1 (DISC1 scaffold protein): (Hatching:Long-pec, RNA in situ) PMID:26405049
- dla: (Segmentation:14-19 somites, RNA in situ) PMID:21148001; (Pharyngula:Prim-15, RNA in situ); 4 more
- dlb (deltaB): (Pharyngula:Prim-5, RNA in situ); (Segmentation:20-25 somites, RNA in situ); 6 more
- dlc: (Segmentation:14-19 somites, RNA in situ); (Segmentation:26+ somites, RNA in situ); 2 more
- dld: (Segmentation:10-13 somites, RNA in situ) PMID:25179866; (Segmentation:14-19 somites, RNA in situ) PMID:21148001
- dlg1a: (Larval:Protruding-mouth, RNA in situ) PMID:15660367
- dlg2: (Larval:Protruding-mouth, RNA in situ) PMID:15660367
- dlg4b: (Hatching:Pec-fin, RNA in situ) PMID:15660367
- dlgap5: (Pharyngula:High-pec, RNA in situ); (Hatching:Long-pec, RNA in situ)
- dlx1a: (Segmentation:20-25 somites, RNA in situ); (Pharyngula:Prim-15, RNA in situ); 12 more
- dlx2a: (Hatching:Pec-fin, RNA in situ) PMID:19948063; (Larval:Protruding-mouth, RNA in situ) PMID:34293450; 31 more
- dlx2b: (Segmentation:26+ somites, RNA in situ); (Pharyngula:Prim-5, RNA in situ); 6 more
- dlx5a: (Segmentation:20-25 somites, RNA in situ); (Larval:Protruding-mouth, RNA in situ) PMID:34293450; 13 more
- dlx6a: (Pharyngula:Prim-15, RNA in situ) PMID:36184733
- dmbx1a: (Pharyngula:Prim-5, RNA in situ) PMID:16733737
- dmtn: (Pharyngula:Prim-5, RNA in situ)
- dmxl2: (Pharyngula:High-pec, RNA in situ); (Pharyngula:Prim-25, RNA in situ); 5 more
- dnaaf5: (Pharyngula:Prim-5, RNA in situ) PMID:42029186; (Pharyngula:Prim-15, RNA in situ) PMID:42029186
- dnaaf9: (Pharyngula:Prim-5, RNA in situ) PMID:42029186; (Pharyngula:Prim-15, RNA in situ) PMID:42029186; 1 more
- dnah9: (Segmentation:20-25 somites, RNA in situ); (Pharyngula:Prim-15, RNA in situ); 3 more
- dnajb13: (Segmentation:26+ somites, RNA in situ); (Pharyngula:Prim-5, RNA in situ); 3 more
- dnajc5aa: (Pharyngula:Prim-5, RNA in situ); (Segmentation:20-25 somites, RNA in situ); 5 more
- dnmt1: (Pharyngula:Prim-25, RNA in situ); (Pharyngula:Prim-15, RNA in situ); 2 more
- dnmt3bb.1: (Segmentation:26+ somites, RNA in situ); (Pharyngula:Prim-5, RNA in situ); 1 more
- dpysl2b (dihydropyrimidinase like 2b): (Segmentation:14-19 somites, RNA in situ) PMID:15922676; (Pharyngula:Prim-5, RNA in situ) PMID:15922676; 1 more
- dpysl3: (Pharyngula:Prim-5, RNA in situ) PMID:15922676
- dpysl4 (dihydropyrimidinase like 4): (Pharyngula:Prim-5, RNA in situ) PMID:15922676
- dpysl5a: (Segmentation:14-19 somites, RNA in situ) PMID:15922676; (Pharyngula:Prim-5, RNA in situ) PMID:15922676
- dpysl5b: (Pharyngula:Prim-5, RNA in situ) PMID:15922676
- draxina: (Segmentation:10-13 somites, RNA in situ) PMID:22265871; (Pharyngula:Prim-5, RNA in situ) PMID:22265871; 2 more
- drd1b (dopamine receptor D1b): (Pharyngula:Prim-15, RNA in situ) PMID:17393486; (Hatching:Long-pec, RNA in situ) PMID:17393486
- drd2a: (Larval:Day 5, RNA in situ) PMID:15188433; (Hatching:Long-pec, RNA in situ) PMID:16339273
- drd2b: (Pharyngula:Prim-5, RNA in situ) PMID:23285158
- drd2l (dopamine receptor D2 like): (Hatching:Long-pec, RNA in situ) PMID:16339273
- drd3: (Hatching:Long-pec, RNA in situ) PMID:15188433
- drd4-rs: (Pharyngula:Prim-5, RNA in situ) PMID:16764679; (Hatching:Long-pec, RNA in situ) PMID:16764679; 2 more
- drd4a (dopamine receptor D4a): (Pharyngula:Prim-25, RNA in situ) PMID:16764679
- drd4b: (Pharyngula:Prim-5, RNA in situ) PMID:16764679
- dscama: (Segmentation:26+ somites, RNA in situ) PMID:15708557
- dtl: (Hatching:Long-pec, RNA in situ); (Pharyngula:High-pec, RNA in situ); 2 more
- dtnba: (Segmentation:14-19 somites, RNA in situ) PMID:18042440
- dusp14: (Segmentation:20-25 somites, RNA in situ); (Segmentation:26+ somites, RNA in situ); 1 more
- dusp2: (Hatching:Long-pec, RNA in situ); (Pharyngula:Prim-15, RNA in situ); 2 more
- dusp6: (Pharyngula:Prim-15, RNA in situ) PMID:28619821
- ebf2: (Segmentation:10-13 somites, RNA in situ) PMID:9784615; (Segmentation:14-19 somites, RNA in situ) PMID:9784615; 1 more
- efhc1: (Pharyngula:Prim-15, RNA in situ); (Pharyngula:Prim-5, RNA in situ); 3 more
- efnb2a: (Pharyngula:Prim-5, RNA in situ) PMID:16436624
- ek1 (eph-like kinase 1): (Pharyngula:High-pec, RNA in situ); (Hatching:Long-pec, RNA in situ)
- elavl3 (ELAV like RNA binding protein 3): (Pharyngula:Prim-15, RNA in situ) PMID:17481897; (Hatching:Long-pec, RNA in situ) PMID:18053265
- elf3: (Larval:Protruding-mouth, RNA in situ) PMID:36383615
- elfn1b: (Segmentation:20-25 somites, RNA in situ); (Hatching:Long-pec, RNA in situ); 4 more
- elmo1 (engulfment and cell motility 1 (ced-12 homolog, C. elegans)): (Pharyngula:Prim-5, RNA in situ) PMID:20466982; (Segmentation:20-25 somites, RNA in situ) PMID:20466982
- elmo3: (Segmentation:14-19 somites, RNA in situ)
- elovl6: (Segmentation:14-19 somites, RNA in situ)
- emilin1a: (Segmentation:14-19 somites, RNA in situ)
- emx2: (Pharyngula:Prim-5, RNA in situ); (Pharyngula:Prim-5, RNA in situ) PMID:19650145; 6 more
- emx3: (Pharyngula:Prim-5, RNA in situ) PMID:19650145; (Pharyngula:Prim-5, RNA in situ) PMID:15623803; 1 more
- enc3: (Segmentation:20-25 somites, RNA in situ); (Pharyngula:Prim-5, RNA in situ); 3 more
- eno1a: (Segmentation:14-19 somites, RNA in situ)
- eno2: (Segmentation:20-25 somites, RNA in situ); (Pharyngula:Prim-5, RNA in situ); 5 more
- eno3: (Hatching:Long-pec, RNA in situ); (Pharyngula:High-pec, RNA in situ)
- eomesa: (Pharyngula:High-pec, RNA in situ); (Pharyngula:Prim-5, RNA in situ); 10 more
- epb41l3b: (Pharyngula:Prim-15, RNA in situ); (Hatching:Long-pec, RNA in situ); 2 more
- epha4a: (Segmentation:20-25 somites, RNA in situ); (Pharyngula:High-pec, RNA in situ); 9 more
- epha4b (eph receptor A4b): (Segmentation:14-19 somites, RNA in situ) PMID:7946344
- ephb2b: (Segmentation:20-25 somites, RNA in situ) PMID:33925390
- ephb4a: (Pharyngula:Prim-5, RNA in situ); (Pharyngula:Prim-15, RNA in situ); 6 more
- ephb4b: (Segmentation:26+ somites, RNA in situ); (Pharyngula:Prim-5, RNA in situ); 1 more
- eprs1: (Larval:Protruding-mouth, RNA in situ) PMID:34872004; (Hatching:Long-pec, RNA in situ) PMID:34872004; 2 more
- esr2b: (Hatching:Long-pec, RNA in situ); (Hatching:Long-pec, RNA in situ) PMID:17997606; 3 more
- esrra: (Pharyngula:Prim-25, RNA in situ) PMID:15876195
- esrrb: (Segmentation:20-25 somites, RNA in situ); (Pharyngula:Prim-25, RNA in situ) PMID:15876195; 8 more
- esrrga: (Segmentation:20-25 somites, RNA in situ); (Larval:Protruding-mouth, RNA in situ); 7 more
- etv1 (ETS variant transcription factor 1): (Pharyngula:Prim-5, RNA in situ) PMID:16516559
- etv5a: (Hatching:Long-pec, RNA in situ); (Pharyngula:High-pec, RNA in situ)
- etv5b: (Segmentation:26+ somites, RNA in situ); (Pharyngula:Prim-15, RNA in situ) PMID:28619821; 6 more
- evla: (Segmentation:26+ somites, RNA in situ); (Pharyngula:Prim-25, RNA in situ); 3 more
- evx1 (even-skipped homeobox 1): (Segmentation:20-25 somites, RNA in situ); (Pharyngula:Prim-5, RNA in situ); 3 more

Structure: diencephalon
The more posterior and ventral of two forebrain neuromeres, the other being the telencephalon; major derivatives are the eye cups, the brain pretectal region, the thalamus, hypothalamus, and epithalamus (including the habenula and epiphysis).
Identifier: ZFA:0000101
Parent terms: is a anatomical entity; is a multi-tissue structure; part of forebrain
Child terms with annotated genes: hypothalamus (619); hypophysis (248); optic stalk (94); third ventricle (62); synencephalon (72); diencephalic white matter (142); pretectum (113); preoptic area (246); epithalamus (811); caudal tuberculum (252); floor plate diencephalic region (11); thalamus (333); roof plate diencephalic region (4); diencephalic nucleus (263); diencephalic efferent neurons to the lateral line (1); ventro-rostral cluster (29)
